integrin alphaM-beta2 complex
Canis lupus familiaris, Gene Ontology annotations

An integrin complex that comprises one alphaM subunit and one beta2 subunit.

Identifier: GO:0034688
Synonyms: alphaM-beta2 integrin complex
Parent terms: is a integrin complex
Aspect: cellular component
Evidence codes: IBA biological aspect of ancestor; IEA electronic annotation

Genes annotated directly (1):
- ITGAM (integrin subunit alpha M): part of, IBA; IEA
